Gene set: A431 Mitochondria M1 30609389
Species: Homo sapiens
Database: Enrichr library SubCell BarCode
Set type: proteins located in a subcellular compartment
Resource: http://www.subcellbarcode.org/

Genes (224):
AARS2, ABHD10, ABHD11, ABLIM3, ACAA2, ACAD8, ACAD9, ACADM, ACADSB, ACADVL, ACAT1, ACO2, ACOT13, ACOT9, ACSF2, AFG1L, AGMAT, AK3, AK4, ALAS1, ALDH18A1, ALDH1B1, ALDH1L1, ALDH1L2, ALDH2,
ALDH4A1, ALDH5A1, ALDH6A1, ALKBH7, APOA4, ARGLU1, ATP2B2, ATP5IF1, ATPAF1, ATPAF2, AUH, BCKDHB, BPHL, C1QBP, CCDC182, CDK5RAP1, CHCHD4, CLPX, CLYBL, CPS1, CYP27B1, DECR1, DGLUCY, DHTKD1, DLD,
DMAC2L, ECHDC3, ECHS1, ECI1, EHF, ETFA, ETFB, FAHD1, FAM185A, FASTKD2, FASTKD4, FASTKD5, FDX1, FDX2, FDXR, FECH, FMC1, FOXA1, FXN, GATB, GATD3, GCSH, GFM1, GFM2, GLRX5,
GLS, GLUD1, GOT2, GPT2, GRPEL1, GRPEL2, GTF2IRD1, GTPBP3, GTPBP8, GUF1, HADH, HARS2, HDHD5, HIBADH, HIBCH, HINT2, HIP1, HSCB, HSD17B10, HSD17B8, HSDL2, HSPA9, HSPD1, HSPE1, IARS2,
IDH2, IDH3A, IDH3B, IDH3G, ISCU, IVD, JCAD, JUNB, KLHL7, L2HGDH, LARS2, LIAS, LMO7, LONP1, LRPPRC, LYRM1, LYRM2, LYRM7, MALSU1, MARS2, MCCC1, MCCC2, MCEE, MDH2, METTL15,
MGME1, MIPEP, MMAA, MMAB, MMUT, MRM2, MRRF, MSRB2, MTERF4, MTFMT, MTG2, MTHFD1L, MTHFD2, MTIF2, MTIF3, MTO1, MTRES1, MTRF1, NADK2, NAGS, NDUFAB1, NDUFAF5, NDUFAF7, NFS1, NFU1,
NIPSNAP3A, NME6, NONO, NSUN4, NUBPL, NUDT8, OAT, OSGEPL1, OXCT1, OXSM, PALS2, PC, PCCA, PCCB, PCK2, PDHB, PDK1, PDK2, PDK3, PDP1, PDP2, PDPR, PDSS1, PDSS2, PITRM1,
PMPCA, PMPCB, PNPT1, POLDIP2, POLG, PPA2, PPIF, PRDX3, PTP4A1, PYCR1, PYCR2, PYURF, QRSL1, RTN4IP1, SCRIB, SDHAF3, SDHAF4, SFPQ, SHMT2, SIRT3, SKI, SPATA20, SPRYD4, SSBP1, SUCLA2,
SUCLG1, SUCLG2, SUPV3L1, TACO1, TARS2, TCAIM, TFB2M, THEM4, THNSL1, TMEM141, TRAP1, TRMT10C, TRMT61B, TRMU, TSFM, TST, TUFM, TXN2, TXNRD2, USF2, WARS2, XPNPEP3, YARS2, ZFHX3
